diphosphoinositol-polyphosphate diphosphatase activity
Danio rerio, Gene Ontology annotations

Catalysis of the reaction: diphospho-1D-myo-inositol polyphosphate + H2O = 1D-myo-inositol polyphosphate + phosphate.

Identifier: GO:0008486
Synonyms: diphospho-myo-inositol-polyphosphate diphosphohydrolase activity; diphosphoinositol polyphosphate phosphohydrolase activity; diphosphoinositol-polyphosphate phosphohydrolase activity
Parent terms: is a pyrophosphatase activity
Child terms with annotated genes: inositol diphosphate pentakisphosphate diphosphatase activity (2)
Aspect: molecular function
Evidence codes: IEA electronic annotation

Genes annotated directly (3):
- nudt3a (nudix (nucleoside diphosphate linked moiety X)-type motif 3a): enables, IEA
- nudt3b (nudix (nucleoside diphosphate linked moiety X)-type motif 3b): enables, IEA
- nudt4a (nudix (nucleoside diphosphate linked moiety X)-type motif 4a): enables, IEA
